Organism: Drosophila melanogaster
Source: FlyEnrichr library GO Biological Process GeneRIF Predicted zscore
Set type: genes predicted for the term from their co-expression with genes already linked to it

Genes (92):
CycA, Ptp61F, cal1, rin, dom, spd-2, zld, E(bx), cup, Mi-2, slpr, lola, Top1, yem, otu, Fs(2)Ket, lok, rig, wisp, polybromo, Tlk, dco, Rbf, mnb, msl-1,
mud, Rtf1, Mgtor, lin, Nup358, dx, Nup153, Gem3, smg, asp, eIF4E1, Topors, tor, Chd1, elg1, CycE, hang, Bap170, polo, Pxt, Tao, Rox8, ovo, Ptp69D, Ada2b,
nito, Capr, Cenp-C, mbt, Top2, skd, Pcl, Girdin, chm, ssp2, raptor, Sas-4, woc, Polr2A, Gug, MAN1, Ranbp21, Blm, mod(mdg4), dup, Cp190, CycD, Acf, hop, mu2,
Sfmbt, Nop60B, H, rdx, east, Cul1, ago, tws, Tudor-SN, Set8, srl, G9a, Jarid2, ADD1, gwl, chif, Kdm5

Gene list: regulation of transposition (GO:0010528)
